Organism: Caenorhabditis elegans
Source: Alliance of Genome Resources disease annotations
Evidence codes: IEA electronic annotation

Associated genes (4):
- bro-1 (Core-binding factor subunit beta homolog bro-1): implicated via orthology, IEA based on CBFB (Hsa)
- F59F5.3 (Protein kinase domain-containing protein): implicated via orthology, IEA based on FLT3 (Hsa)
- gmps-1 (putative GMP synthase): implicated via orthology, IEA based on GMPS (Hsa)
- T04C9.1 (Rho GTPase-activating protein 26;SH3 domain-containing protein): implicated via orthology, IEA based on ARHGAP26 (Hsa)

Disease: acute myelomonocytic leukemia
An acute myeloid leukemia that is characterized by the proliferation of both neutrophil and monocyte precursors.
Identifier: DOID:0081082
Synonyms: acute myeloid leukemia, M4; Acute Myelomonocytic Leukemias; Naegeli-Type Myeloid Leukemia
Parent terms: is a acute myeloid leukemia
